Organism: Caenorhabditis elegans
Source: Gene Ontology annotations
Aspect: biological process
Evidence codes: IBA biological aspect of ancestor; IEA electronic annotation; IGI genetic interaction; IMP mutant phenotype; NAS non-traceable author statement

Genes annotated directly (13):
- brc-1 (Breast cancer type 1 susceptibility protein homolog;RING-type E3 ubiquitin transferase BRCA1): involved in, IMP PMID:18219312; IGI with rde-3 PMID:22761594; IGI with polh-1 PMID:22761594; IMP PMID:22761594
- brc-2 (DNA repair protein brc-2): involved in, IMP PMID:15798199
- gen-1 (GEN1 Holliday junction resolvase homolog): involved in, IMP PMID:20661466; IBA
- him-6 (RecQ-like DNA helicase blm-1): involved in, NAS PMID:34252074; IBA
- lem-3 (Ankyrin repeat and LEM domain-containing protein 1 homolog): involved in, IGI with mus-81 PMID:29879106; IGI with slx-1 PMID:29879106; IBA
- mus-81 (Crossover junction endonuclease MUS81): involved in, IGI with lem-3 PMID:29879106
- nap-1 (Nucleosome assembly protein 1-like 1): involved in, IEA
- rad-51 (DNA repair protein RAD51 homolog): involved in, IEA
- rmh-1 (RecQ-mediated genome instability protein 1 homolog): involved in, IMP PMID:27011106; NAS PMID:34252074; IBA
- rmif-2 (RecQ-mediated genome instability protein 2 homolog): involved in, NAS PMID:34252074
- slx-1 (Structure-specific endonuclease subunit SLX1 homolog): involved in, IGI with lem-3 PMID:29879106; IBA
- top-3A (DNA topoisomerase 3): involved in, NAS PMID:34252074
- ZK1248.11 (E3 SUMO-protein ligase NSE2): involved in, IEA; IBA

Genes annotated directly: involved in, IBA (29):
- C23H4.6 (AAA_23 domain-containing protein;RecF/RecN/SMC N-terminal domain-containing protein)
- D1007.8 (Nucleic acid-binding, OB-fold protein)
- dss-1 (putative 26S proteasome complex subunit dss-1)
- K02F3.12 (Putative ATP-dependent DNA helicase Q1)
- mre-11
- mut-7 (Exonuclease mut-7)
- mys-1 (Histone acetyltransferase Tip60 homolog)
- nabp-1 (GTP_EFTU_D2 domain-containing protein;OB domain-containing protein)
- nse-1 (Phorbol-ester/DAG-type domain-containing protein)
- pph-4.1 (Serine/threonine-protein phosphatase 4 catalytic subunit 1)
- pph-4.2 (Serine/threonine-protein phosphatase 4 catalytic subunit 2)
- R03H10.6 (Replication protein A OB domain-containing protein)
- R03H10.7 (Replication protein A OB domain-containing protein)
- rad-54.B (DNA repair and recombination protein RAD54-like)
- rcq-5 (ATP-dependent DNA helicase)
- rev-3 (DNA polymerase)
- rfs-1 (RAD51-like protein 1)
- rmh-2 (RecQ-mediated genome instability protein 1)
- rpa-1 (putative replication factor A 73 kDa subunit)
- rpa-2 (Replication protein A C-terminal domain-containing protein)
- rpa-4 (RPA_C domain-containing protein;Replication protein A C-terminal domain-containing protein)
- smc-5 (Structural maintenance of chromosomes protein 5)
- smc-6 (Structural maintenance of chromosomes protein 6 homolog smc-6)
- sws-1 (SWIM-type domain-containing protein)
- wdr-48 (WD repeat-containing protein 48 homolog)
- wrn-1 (ATP-dependent helicase wrn-1)
- xpf-1 (DNA repair endonuclease XPF)
- Y57A10A.13 (3'-5' exonuclease domain-containing protein)
- ZK1098.3 (uncharacterized protein)

Complexes and other annotated entities (1):
- BTR double Holliday Junction dissolution complex: involved in, NAS PMID:34252074

Further genes annotated to more specific terms (15):
- coh-1 (Rad21/Rec8-like protein C-terminal eukaryotic domain-containing protein;Rad21_Rec8 domain-containing protein)
- eme-1 (Crossover junction endonuclease MUS81;ERCC4 domain-containing protein)
- evl-18 (Cell division control protein 45 homolog)
- helq-1 (Helicase POLQ-like)
- mcm-2 (DNA replication licensing factor MCM2)
- mcm-3 (DNA replication licensing factor MCM3)
- mcm-4 (DNA replication licensing factor mcm-4)
- mcm-5 (DNA replication licensing factor mcm-5)
- mcm-6 (DNA replication licensing factor mcm-6)
- mcm-7 (DNA replication licensing factor MCM7)
- psf-2 (putative DNA replication complex GINS protein PSF2)
- rad-54.L (DNA repair and recombination protein RAD54-like)
- scc-1 (Sister chromatid cohesion protein 1)
- scc-2 (Nipped-B-like protein scc-2)
- sld-5 (DNA replication complex GINS protein SLD5;DNA replication complex GINS protein SLD5 C-terminal domain-containing protein)

GO term: double-strand break repair via homologous recombination
The error-free repair of a double-strand break in DNA in which the broken DNA molecule is repaired using homologous sequences. A strand in the broken DNA searches for a homologous region in an intact chromosome to serve as the template for DNA synthesis. The restoration of two intact DNA molecules results in the exchange, reciprocal or nonreciprocal, of genetic material between the intact DNA molecule and the broken DNA molecule.
Identifier: GO:0000724
Synonyms: HDR; homologous recombinational repair; homology-directed repair; HRR; Rad51-dependent recombinational repair; Rhp51-dependent recombinational repair
Parent terms: is a recombinational repair; is a double-strand break repair
Child terms with annotated genes: double-strand break repair via break-induced replication (11); double-strand break repair via synthesis-dependent strand annealing (5); replication-born double-strand break repair via sister chromatid exchange (3)
